IKZF4 (IKAROS family zinc finger 4)
Homo sapiens, ChEA3 tissue library, lung

Content: genes co-expressed with the factor in samples of this tissue

Co-expressed genes (300):
GATA6, SKI, ACSS3, EGR1, TOB2, STXBP1, CABLES1, OTUD3, SLC41A1, CACHD1, TLE2, PLEKHH2, PLAGL1, NHSL1, RERE, MBD6, SHC3, ATF7, RTL5, ZBTB4, PHC1, PHF2, GABBR1, SNX1, EPB41L2,
ZCCHC14, LAMP3, NACAD, PRDM16, ETV3, CGNL1, SRRM2, NR2F2, PGAM1P11, POGZ, HNRNPH3, ADAMTS1, MROH5, NXF1, ZNF423, CACNA2D2, FHDC1, RBMS2, NR4A1, AGTR1, ZMIZ1, KAT6A, WSB1, FUS, DDX39B,
NKD1, TRIM71, NXPH3, FOSB, SLC25A25, DLC1, UBL3, TP53INP2, SOX5, ALAD, STEAP4, RBM6, CYBRD1, EIF4EBP2, BTG2, ARMCX4, TBX4, ZFP36, CREBBP, SIK2, ABCA8, TMEM198B, KAT6B, SPRY4, LTBP4,
RP11-84O12.2, SFTPA2, SHISA6, TNS1, CLDN18, CLIC5, UTP3, HNRNPA3P12, RBPMS, RP3-455J7.3, RP4-654H19.2, ATN1, SOCS3, SRCAP, SELENOP, IPO8P1, MGAT3, SPRED2, ETV1, TUBBP1, FBXW2, PBX2, GPRASP1, RAB11FIP1, DAAM2,
CTDSP2, RPS7P14, SDC4, STAT6, IQCN, HDAC7, ZFP36L1, MIDEAS, WIF1, GDF10, RP11-848P1.9, RP11-613F7.1, ARHGEF17, TRIM8, RPL37P2, SHANK3, MLLT6, RGL3, KLF13, FOXP4, ADH1B, CIRBP, CAMKK2, SFTPA1, DYNLL2,
CRIPAK, BCL6B, CTSO, CALCOCO1, WWC2, SEMA6A, ARPC3P1, RP3-406A7.3, EDEM1, NPNT, ERG, PTPN21, ADAMTS8, VASH1, YTHDC1, DVL3, SCN4B, RPS6KA2, MCL1, SUSD6, SF1, BMP2, LAPTM4A, KDM6B, MATCAP1,
FBLN5, DOT1L, PRRG1, IL1R1, ADD1, CITED2, CYYR1, DDX17, RANBP10, LCNL1, ATXN7, LMO7, RBM25, PRELP, JUN, WDTC1, TIMP3, ATP11A, HNRNPA3, EPAS1, GRIA1, ARHGAP44, FBLN1, RPL22, BCL6,
SRF, HNRNPUL2, TNS2, CPAMD8, RHOJ, SETD1B, MIDN, RP11-112N23.1, CD34, MAGI1, BMP5, DDX3Y, CAB39L, SORT1, ATXN1L, N4BP1, ECM2, ACADL, SHROOM2, TMPRSS2, CRTAC1, PCDHGB7, TTLL3, MT-ND5, VPS39,
RIPOR1, KANK2, ELAPOR2, KMT2D, MTARC2, SEC63, GPR173, SFTA3, KLF4, HNRNPDL, NYNRIN, TMEM63B, SGMS2, ABCA3, FAM8A1, C1QTNF7, RP5-1052I5.2, ADARB1, FOXO4, HNRNPA3P4, SLC26A9, KCNT2, DTWD2, TCF7L2, TOM1L2,
ICAM5, PPP1R13B, SECISBP2L, FBN3, TPT1, DRAM1, DACH1, ARAP3, PLA2G4F, RAB5B, ARGLU1, SGCG, DNAJC1, SH3D19, MT-ND6, PLXNA2, AXIN2, SYNPO, EFNB2, CARNS1, CD93, WASF2, PHF10, NR4A3, VEGFA,
RGL1, RIPK1, SPPL2B, PLXND1, DCHS1, YBX1P2, EGR3, LRIG1, WDR6, CBX7, DAB2IP, NFIX, ARRB1, FAM184A, ETS2, AC069368.3, KIDINS220, FARP1, SLC34A2, GNAQ, AMIGO1, ABI3BP, RP11-1212A22.4, SIM2, APLP2,
SLC38A11, SYNE3, RND1, CTD-2319I12.10, NUCKS1P1, TBX5, AC140725.8, MYADM, ACTBP6, RPL3, LGI3, FGD5, IGIP, CADM1, MEF2A, POM121, DNAJB7, POM121C, BMPR1AP2, MTCYBP21, YAP1, ARHGEF2, EDNRA, ATP2C2, ADAMTS7P3
